Organism: Homo sapiens
Source: DisGeNET, all sources
Class: Disease or Syndrome

Score 0.3 or more (1):
RNASE3

Score below 0.1, mostly text-mined (16):
- TLR2 (toll like receptor 2)
- ALK (ALK receptor tyrosine kinase)
- ATF3 (activating transcription factor 3)
- CRP (C-reactive protein)
- CXCL8 (C-X-C motif chemokine ligand 8)
- IL17A (interleukin 17A)
- MARS1 (methionyl-tRNA synthetase 1)
- MBL2 (mannose binding lectin 2)
- MYD88 (MYD88 innate immune signal transduction adaptor)
- CCL2 (C-C motif chemokine ligand 2)
- PGLYRP1 (peptidoglycan recognition protein 1)
- IQSEC2 (IQ motif and Sec7 domain ArfGEF 2)
- SIRT1 (sirtuin 1)
- IRAK4 (interleukin 1 receptor associated kinase 4)
- HAVCR2 (hepatitis A virus cellular receptor 2)
- NLRP6 (NLR family pyrin domain containing 6)

Disease: Gram-Positive Bacterial Infections
UMLS: C0085426
